Organism: Homo sapiens
Source: DisGeNET, all sources
Class: Finding

Score 0.1 to 0.3 (18):
GLI2, GNAS, MEN1, NF2, NFKB2, OTX2, PDGFB, POU1F1, PRKAR1A, PROP1, SMARCB1, SOX3, HESX1, AIP, PDE11A, SUFU, CDH23, LHX4

Disease: Decreased circulating ACTH level
UMLS: C4025669
